Organism: Homo sapiens
Source: Rat Genome Database Pathway Ontology annotations
Evidence codes: EXP inferred from experiment; TAS traceable author statement

Genes annotated directly (4):
- ACE (angiotensin I converting enzyme): EXP from SMPDB
- AGT (angiotensinogen): EXP from SMPDB
- AGTR1 (angiotensin II receptor type 1): EXP from SMPDB; TAS PMID:23487168
- REN (renin): EXP from SMPDB

Pathway: losartan pharmacodynamics pathway
The pathway of losartan-target interaction and of the biochemical or physiological responses to drug. Losartan is an angiotensin II receptor type 1 antagonist used in the treatment of hypertension and heart failure. Genetic variations can cause differences in the response of the organism to the drug.
Identifier: PW:0001464
Parent terms: is a losartan drug pathway
